GNA14-AS1
Homo sapiens, Enrichr library lncHUB lncRNA Co-Expression

Set type: genes whose expression correlates most with the named gene across public RNA-seq samples
Resource: https://amp.pharm.mssm.edu/lnchub/

Genes (100):
DSPP SPATA31G1 ZNF678 SPMIP2 SFT2D2 GPR82 CPLANE1 RANBP17 LRP2BP TAS2R4 RC3H1 C6orf163 TAS2R3 C11orf65 BRWD1 GJA9 TVP23C ANKRD61 ANKAR ATXN3 INO80D GDAP2 ANKRD36B OCLM WDR74
RO60 ZNF483 TAS2R46 MBD5 GPR52 ATXN1 ZDHHC21 PBOV1 HYCC2 ANKRD36 SPDYE16 TAS2R50 WFDC13 RALGAPA1 ZNF460 HAPSTR1 POU5F2 SPDYE5 ADAM20 ELK4 NHLRC2 NOTCH2NLA ZNF451 SPDYE1 N4BP2L2
REL DIP2C-AS1 NFAT5 ZBED6 AGO3 ZNF484 KIAA0825 CCDC7 EXPH5 SLC9C1 SHPRH LCOR KMT2C PLEKHA3 HOOK3 CDR1 MAP3K2 C5orf63 MAK UBN2 ZNF891 LPP VMP1 INTS6 OR2D3
ZBTB37 ANKRD36C TYW5 SNX13 PRSS48 KCNRG CC2D2B GPR18 NEBL SREK1 TRIM13 SPATA6L ZBTB20 OR1L6 VPS13C PHC3 CD160 TAS2R30 ZNF493 GCNT7 TAS2R13 DGKH USP45 OR1L4 TAS2R19
